Disease: protein S deficiency
Species: Homo sapiens
Database: Alliance of Genome Resources disease annotations
Description: A thrombophilia that is characterized by increased risk of developing abnormal blood clots.
Identifier: DOID:2451
Synonyms: hereditary thrombophilia due to protein S deficiency; protein S deficiencies; protein S deficiency disease
Parent terms: is a thrombophilia; is a blood protein disease
Child terms with annotated genes: autosomal dominant thrombophilia due to protein S deficiency (1); autosomal recessive thrombophilia due to protein S deficiency (1)
Evidence codes: IAGP association of genotype and phenotype; IDA direct assay; IEP expression pattern

Associated genes (2):
- TFPI (tissue factor pathway inhibitor): implicated, IDA PMID:23079294 | marker, IEP PMID:20002538
- PROS1 (protein S): implicated, IAGP PMID:16885060; IAGP PMID:11776305; IAGP PMID:9657428; 3 more

Shown not to apply (1):
- PROS1 : not implicated, IAGP PMID:22261441
